Transcription factor: Ppard (peroxisome proliferator activator receptor delta)
Species: Mus musculus
Database: UniBind robust binding sites
Method: ChIP-seq peaks with a well-placed motif match, within 1000 bases of a transcription start site; from most of the collection's experiments

Genes with a site, most supported first (522):
Casp8 Gm37760 Acadl Mogat1 Dbi 3110009E18Rik Ppp1r15b Gm26616 Nek7 Gm28286 Adcy10 Aldh9a1 ENSMUSG00000095752 Gstt2 Agpat3 Gm47992 Hacl2 Nfic Rdh7 Pan2 Ccdc201 Pus10 Pex13 ENSMUSG00000085772 Iba57
Acadvl Acox1 Ten1 Lgals3bp Rock2 Klf11 1700064M15Rik Eci2 Gm32834 Bhmt Gmfb Chrna2 Vwa8 Gm49091 Klf10 Gpt Hic2 Gm49573 4632428C04Rik Gm49704 Hcfc1r1 Thoc6 Snord60 Ilrun Plin5
Nudt12 Gm19696 Zfp36l2 Hsd17b4 Oacyl Acaa2 ENSMUSG00000088689 Gm23119 Ttn Pex16 Cat Kat14 Pet117 Fitm2 ENSMUSG00000053353 Zmynd8 A530013C23Rik ENSMUSG00000103513 Etfdh 4930579G24Rik Slc39a1 Hmgcs2 ENSMUSG00000088016 Dram2 Cept1
Abcd3 Hadh Acadm Decr1 ENSMUSG00000085351 Lexis1 Tmem245 Slc25a34 Mtor Errfi1 1700045H11Rik Nadk ENSMUSG00000114430 Mir1960 Pdgfra Acacb Atxn2 Pdk4 Tmem140 Cycs 5430402O13Rik Fabp1 Retsat Elmod3 Rab43
Lpcat3 Clec2d Sult2a8 Gsk3a Ech1 Etfb Etfbl Arpin ENSMUSG00000099137 Arrdc2 Slc27a1 Pdp2 ENSMUSG00000110592 Bkgd D630033O11Rik Etfa Slc25a20 Gm24075 Gm28287 Gm17767 Hspd1 Hspe1 Mpp4 Cxcr1 Cyp27a1
Spp2 ENSMUSG00000099669 Rassf5 Gm29529 Glul Sec16b Pex19 Crp Kmo Coq8a Mtarc1 Gm37650 Smlr1 Gm29571 Smpd2 Ppil6 Psap Eif4ebp2 Gm48086 Gm26576 4930543I11Rik Arid5b Upb1 Gucd1 Chchd10
Csnk1g2 ENSMUSG00000089451 Nr2c1 Tmcc3 Gm48882 5730420D15Rik Gm34574 ENSMUSG00000111923 ENSMUSG00000112539 Gm36041 Slc16a7 Mars1 ENSMUSG00000098057 Rdh16 Apon Apof Coq10a Gm17201 Smarcc2 Mir8105 Tmt1b Gm11963 Gck Gm11967 Ddc
Sec24a Leap2 Fnip1 Mir5100 Shmt1 Cluh Rtn4rl1 Serpinf1 Gm12336 Tlcd2 Myo18a Gm3948 Gm17235 Rab11fip4os2 Wfdc21 Ggnbp2 ENSMUSG00000085972 Akap1 B230206L02Rik Nfe2l1 Grb7 Igfbp4 Stat5a Arsg Abca6
Gm18726 Agmo Gm47375 Acot2 Acot1 Ptgr2 Jdp2 Gm47863 Serpina11 Slc25a47 Tecpr2 Cinp Gm48632 ENSMUSG00000114732 Gm47352 Gm34466 Gm37872 Rpl13-ps2 Fbp2 Fbp1 Adgrv1 Acot12 4833422C13Rik Acox2 Sec24c
Hacl1 Btd Gm49387 Fam25a Rnase4 Ang Gm49076 Emc9 Zfp395 Ephx2 Sorbs3 Gm49417 1700108F19Rik Ugt3a2 Ugt3a1 Gm29742 Amacr Ubr5 Gm49312 Mal2 Gm37947 9030619P08Rik Gm10865 Gm49502 Cyp2d22
Gm19267 Gm49421 Gm49419 ENSMUSG00000098867 ENSMUSG00000118516 Pnpla3 Mir6392 Atxn10 Dennd6b Tymp Tmbim6 Csad Calcoco1 Map3k13 Gm30505 Fetub Kng2 C730014E05Rik St6gal1 Gm49518 Gm31583 ENSMUSG00000087605 Tnk2 Gm23080 Ccdc191
Qtrt2 Naa50 Atp6v1a Mrap Synj2 Tedc2 Mlst8 Stub1 Decr2 Fkbp5 ENSMUSG00000088022 ENSMUSG00000117084 Mapk14 Pim1 Gm26885 ENSMUSG00000092512 Cfb Slc22a7 C3 Rab12 Gm30117 Ttc39c ENSMUSG00000117573 Osbpl1a Gm49970
Aqp4 Dsc2 Ttr Gm16090 Slc25a46 ENSMUSG00000092124 Sft2d3 Lims2 Proc Cep120 Gm50366 Mir122 ENSMUSG00000117891 Aip Arl2 Rasgrp2 A1cf ENSMUSG00000098670 Hectd2 ENSMUSG00000114796 Sema4g Lzts2 Cyp17a1 Meig1 Abi1
Il1rn Ehmt1 Gm16323 Crat Ptpa Slc25a25 Upp2 Pkp4 Cd302 Cobll1 ENSMUSG00000109667 Abcb11 Or9m1b F2 Gm13885 Chp1 Exd1 Psmf1 Pxmp4 Dynlrb1 Sgk2 ENSMUSG00000085274 ENSMUSG00000087382 Pck1 Zbp1
Nelfcd Ppdpf Pex2 Ca3 Slc2a2 Kcnmb3 Dnajc19 ENSMUSG00000103641 Fga Tchhl1 Rhoc A630076J17Rik Ahcyl1 Slc35a3 Cnn3 Slc44a3 A530020G20Rik Pla2g12a Etnppl Mttp Adh6-ps1 Ddah1 Ca8 ENSMUSG00000086103 Coq3
Bach2os Zfp292 Ubap1 ENSMUSG00000086205 Gm12506 D630039A03Rik Hsdl2 Mir455 Pgm1 Tmem61 Cyp4a31 Faah ENSMUSG00000086153 Map7d1 Ptp4a2 Pafah2 Gm38074 ENSMUSG00000082140 Eno1 Gm42509 Rnf4 Slc2a9 Qdpr Rbm47 Chic2
Mir6415 Scarb2 ENSMUSG00000106586 Gbp10 Gm43302 Gbp6 Slc26a1 2900026A02Rik Acads Hpd Chchd2 Cyp3a13 Cyp3a25 Gm43598 Aass Adck2 Rarres2 Smyd1 Rmnd5a ENSMUSG00000072999 ENSMUSG00000107440 ENSMUSG00000040078 Nat8b-ps Gm43999 Uroc1
Nr2c2 Rpl36-ps12 Pparg Wnt5b Gm4651 Slc6a12 Gm26160 Mgst1 Bmal2 Zfp444 Slc27a5 Apoc2 Apoc4 Apoc2l Apoc1 Rps19 Cyp2a22 Cyp2a12 ENSMUSG00000109049 Tmem147 Tmem147os Fxyd1 1600014C10Rik ENSMUSG00000108332 Tmem143
Syngr4 Gm5331 ENSMUSG00000087896 Rab30 Chrdl2 Gm20476 Mical2 Arl6ip1 Acsm5 Acsm1 ENSMUSG00000082922 Gm10584 Gm44891 Gm9358 Echs1 Or13s1-ps1 Cyp2e1 Urah Gm45299 Gatd1 Gm45416 Pex11g Gm45817 ENSMUSG00000109773 Ppp1r3b
Fgl1 Acsl1 Lonp2 Ces1d Amfr Gm15889 ENSMUSG00000110661 Slc38a7 Lcat Zfp1 ENSMUSG00000110459 Hsd17b2 Mlycd Ca5a Gm10612 Def8 Agt Gm31718 Epor Gm48478 Mpzl2 Apoc3 Apoa5 Nnmt Bco2
Il18 Idh3a Gm16218 Mir190a ENSMUSG00000111631 Lipc Atosa Gm47789 Me1 A330041J22Rik ENSMUSG00000110827 ENSMUSG00000101001 Hyal2 Gm9917 Gm20661 1700102P08Rik Ip6k2 Gm23034 Gm10030 Rtp3 Oxsr1 Rab9
